# alpha-tubulin binding

Organism: Xenopus laevis
Source: Gene Ontology annotations
Aspect: molecular function
Evidence codes: IEA electronic annotation; ISS sequence or structural similarity

Binding to the microtubule constituent protein alpha-tubulin.

Genes annotated directly (5):
- spast.S (spastin S homeolog): enables, ISS
- tbcb.L (tubulin folding cofactor B L homeolog): enables, IEA
- tbcb.S (tubulin folding cofactor B S homeolog): enables, IEA
- trappc14.L (trafficking protein particle complex subunit 14 L homeolog): enables, IEA
- washc1.L (WASH complex subunit 1 L homeolog): enables, IEA; ISS

Identifier: GO:0043014
Synonyms: alpha tubulin binding
Parent terms: is a tubulin binding
